Gene set: RAW 264 7
Species: Mus musculus
Database: Enrichr library Mouse Gene Atlas
Set type: genes expressed above or below average in a tissue or tissue sample
Resource: http://biogps.org/downloads/

Genes (222):
Eif2s1 Ppp2r3c 3830422I06Rik Mycn Pex10 Rad54l 6720482G16Rik 4931407J08Rik H2-D1 Cap1 Akr1b8 D16Ertd780e Htra2 Ifi44 Gm6146 Mmp20 Zw10 Knstrn Cep78 Ciao2a Tada1 Fam167b Usp14 Sms Tmem87a
Angpt2 Zfhx4 Rps18 Thg1l G730013B05Rik Ube2q1 Cops3 4930478M09Rik Trmt13 Avpr1b Tdrkh 9430019H13Rik Casp9 9430092D12Rik Vcpkmt C130050O18Rik Shmt2 Sgsm1 Nmral1 Thoc1 2610203C22Rik Ercc6l2 Nf2 Gins3 Tmem38b
Hmx2 Mnd1 Trim14 Cep70 Tmem26 Bnip2 Gm1971 Emp1 Kif23 Depdc5 D16Ertd6e Obi1 Tmco5a Uck2 Nfatc2 Fgd3 Sox5os1 Heatr1 Pdik1l Tiaf2 Msh5 D930048N14Rik D830039M14Rik D630023F18Rik Cyfip1
Gtf3c5 Trmt44 Bin1 Prpf31 Tmem144 Pclaf Clcc1 Rbm45 Prrc2c Slc38a6 Ogg1 Mir99ahg Tnfrsf11a Apobec1 H2-K1 Gabpb2 Ptchd1 Il6ra Rpusd4 Atg9b Slco4a1 Il13ra1 Stard9 Nop16 Pmf1
Kif24 Vps33a Erp29 Bola2 Tbc1d23 Wars2 Pla2g4a Nlrc3 1500002F19Rik Clspn Pigb Rprd2 Atp5if1 Ermardl1 AB041806 Abl2 Mtr G6pdx Itga4 Ahnak Tnpo3 Cyth4 Cts7 Krt71 Hddc3
Acaa1a Mrpl9 D4Ertd264e Riox1 Entpd7 Serpinb8 Cd300lb Zfp710 Aph1a Ndc1 4930445B16Rik Pyroxd2 Pde8b Atf6 4930402H05Rik 1700003F12Rik Atp6v1b2 Tmem141 1700113P08Rik 9330111N05Rik Ik 4930483O08Rik 2510009E07Rik Pik3ap1 Dclre1a
Cacng8 Cdc42se1 Bloc1s6 4930519G04Rik Vps45 Vcf2 Syce2 Gm12606 Oaz3 Pramel6 Myo7a Cadm1 1700122C19Rik Ptges3l 6230426I18Rik Kif28 Nxt2 Cttnbp2nl Galnt7 Clec5a Pianp Msr1 Ddx19a Lyz1 9430053O09Rik
5430402P08Rik Nfatc1 Ttc32 Nrp2 Csf1r Nfkbil1 Peak1 4833417C18Rik Bri3bp Fgd4 Ifi44l Susd3 Slc6a12 Ttf2 D15Ertd30e Smpdl3b Fmnl1 Pdxdc1 Nup42 8030453O22Rik Them6 Frrs1 Camkmt Cpne8 Brip1
Cx3cr1 Cpsf6 9330154F10Rik Hinfp Kbtbd11 BC023969 Mrps26 5430416B10Rik 4831426I19RIK Zbtb32 Nfat5 Dars2 5830440H09Rik C2cd5 C130023C23Rik Mlec 6430710M23Rik Pcdhb14 Eif1ad Oas2 Sass6 Mre11a
